Organism: Mus musculus
Source: Gene Ontology annotations
Aspect: molecular function
Evidence codes: IDA direct assay; IEA electronic annotation; IGI genetic interaction; IMP mutant phenotype; ISO sequence orthology; ISS sequence or structural similarity

Genes annotated directly (6):
- Prkar1a (protein kinase, cAMP dependent regulatory, type I, alpha): enables, IGI with Prkaca PMID:12004056; IMP PMID:12004056; IMP PMID:18316483; IDA PMID:21502359; 3 more
- Prkar1b (protein kinase, cAMP dependent regulatory, type I beta): enables, IEA; ISS; ISO; ISS PMID:3375237; 1 more
- Prkag2 (protein kinase, AMP-activated, gamma 2 non-catalytic subunit): enables, ISO
- Nos2 (nitric oxide synthase 2, inducible): enables, ISO
- Prkar2b (protein kinase, cAMP dependent regulatory, type II beta): enables, IDA PMID:7775586; IEA; ISO
- Prkar2a (protein kinase, cAMP dependent regulatory, type II alpha): enables, IEA; ISO

Further genes annotated to more specific terms (6):
- Pja2 (praja ring finger ubiquitin ligase 2)
- Pkia (protein kinase inhibitor, alpha)
- Pkib (protein kinase inhibitor beta, cAMP dependent, testis specific)
- Pkig (protein kinase inhibitor, gamma)
- Rab13 (RAB13, member RAS oncogene family)
- Smo (smoothened, frizzled class receptor)

GO term: cAMP-dependent protein kinase regulator activity
Modulation of the activity of the enzyme cAMP-dependent protein kinase.
Identifier: GO:0008603
Synonyms: 3',5' cAMP-dependent protein kinase regulator activity; 3',5'-cAMP-dependent protein kinase regulator activity; adenosine 3',5'-cyclophosphate-dependent protein kinase regulator activity; cyclic AMP-dependent protein kinase regulator activity
Parent terms: is a protein kinase regulator activity
Child terms with annotated genes: cAMP-dependent protein kinase inhibitor activity (11)
